# PMC7005297 F1

Organism: Homo sapiens
Source: Enrichr library PFOCR Pathways 2023
Set type: genes read from a pathway figure of a published paper
Resource: https://pfocr.wikipathways.org/

Genes (19):
APC, CD44, CDH11, DACT1, DKK2, EZH2, GSK3B, LGR5, LRP5, LRP6, MMP7, MYC, PMP22, SMYD3, TCF7, TEF, TERT, TIAM1, TRAP1

Study: PMC7005297
